Organism: Homo sapiens
Source: miEAA, miRTarBase mature

microRNAs (48):
hsa-miR-1247-3p, hsa-miR-1271-5p, hsa-miR-1281, hsa-miR-1285-3p, hsa-miR-15a-5p, hsa-miR-15b-5p, hsa-miR-16-5p, hsa-miR-182-5p, hsa-miR-195-5p, hsa-miR-1976, hsa-miR-19a-3p, hsa-miR-19b-3p, hsa-miR-3187-5p, hsa-miR-34a-5p, hsa-miR-34c-5p, hsa-miR-374c-5p, hsa-miR-4279, hsa-miR-449a, hsa-miR-449b-5p, hsa-miR-4722-3p, hsa-miR-4793-3p, hsa-miR-498-5p, hsa-miR-5002-5p, hsa-miR-508-5p, hsa-miR-516a-5p,
hsa-miR-5189-5p, hsa-miR-548au-3p, hsa-miR-585-5p, hsa-miR-612, hsa-miR-633, hsa-miR-6512-3p, hsa-miR-655-3p, hsa-miR-661, hsa-miR-6720-5p, hsa-miR-6727-3p, hsa-miR-6747-3p, hsa-miR-6778-3p, hsa-miR-6819-3p, hsa-miR-6849-3p, hsa-miR-6860, hsa-miR-6877-3p, hsa-miR-6884-3p, hsa-miR-7150, hsa-miR-766-3p, hsa-miR-7703, hsa-miR-8064, hsa-miR-939-3p, hsa-miR-96-5p

microRNA set: MIGA1
